Cell type: Normal cell, Heart
Species: Homo sapiens
Database: CellMarker 2.0
Papers: Identification of Potent and Long-Acting Single-Chain Peptide Mimetics of Human Relaxin-2 for Cardiovascular Diseases. Journal of medicinal chemistry 2021 (PMID 33555858)
Tissue: Heart
Condition: normal

Marker genes (1):
- RXFP1 (relaxin family peptide receptor 1): experiment (PMID 33555858)
